Organism: Schizosaccharomyces pombe
Source: Gene Ontology annotations
Aspect: molecular function
Evidence codes: IDA direct assay

Genes annotated directly (1):
- ynd1 (apyrase): enables, IDA PMID:12686557

Shown not to apply (1):
- gda1 (guanosine diphosphatase): enables, IDA PMID:14612233

GO term: ADP phosphatase activity
Catalysis of the reaction: ADP + H2O = AMP + phosphate + H+.
Identifier: GO:0043262
Synonyms: adenosine-diphosphatase activity
Parent terms: is a nucleoside diphosphate phosphatase activity
